GO term: axon midline choice point recognition
Species: Gallus gallus
Database: Gene Ontology annotations
Description: The recognition of molecules at the central nervous system midline choice point by an axon growth cone; this choice point determines whether the growth cone will cross the midline.
Identifier: GO:0016199
Parent terms: is a axon choice point recognition
Aspect: biological process
Evidence codes: IEA electronic annotation

Genes annotated directly (2):
- ROBO1 (roundabout guidance receptor 1): involved in, IEA
- ROBO3 (roundabout guidance receptor 3): involved in, IEA
